Organism: Homo sapiens
Source: Probes & Drugs

Targets (4):
- CYP3A4 (cytochrome P450 family 3 subfamily A member 4): biochemical pActivity 5.11
- MAP2K1 (mitogen-activated protein kinase kinase 1): inhibitor; biochemical pActivity 8.3
- NTRK1 (neurotrophic receptor tyrosine kinase 1): biochemical pActivity 7.6
- RAF1 (Raf-1 proto-oncogene, serine/threonine kinase): biochemical pActivity 8.3

Compound: MAP855
